Organism: Mus musculus
Source: Mouse Genome Informatics, Mammalian Phenotype annotations of single-gene genotypes

Genes whose perturbation gives this phenotype (6):
- Fgfr2 (fibroblast growth factor receptor 2): Fgfr2<tm1.1Dsn>/Fgfr2<tm1.1Dsn> PMID:10631169
- Nog (noggin): Nog<tm1Amc>/Nog<tm1Amc> PMID:17359964
- Fgf10 (fibroblast growth factor 10): Fgf10<tm1Ska>/Fgf10<tm1Ska> PMID:11062007
- Lhx3 (LIM homeobox protein 3): Lhx3<tm1(cre)Slp>/Lhx3<tm1(cre)Slp> PMID:16859901
- Nkx2-1 (NK2 homeobox 1): Nkx2-1<tm1Shk>/Nkx2-1<tm1Shk> PMID:9806931
- Pitx2 (paired-like homeodomain transcription factor 2): Pitx2<tm2Sac>/Pitx2<tm2Sac> PMID:15761027

Phenotype: abnormal Rathke's pouch apoptosis
any change in the timing or number of Rathke's pouch cells undergoing programmed cell death
Identifier: MP:0013352
Parent terms: is a abnormal pituitary diverticulum morphology
